Organism: Homo sapiens
Source: GenCC gene-disease validity submissions

Genes (1):
- CAPN5 (calpain 5): moderate (autosomal dominant, Ambry Genetics); supportive (autosomal dominant, Orphanet) PMID:23055945

Disease: autosomal dominant neovascular inflammatory vitreoretinopathy
Identifier: MONDO:0008664
